Kinase: MAPK14 (mitogen-activated protein kinase 14)
Organism: Homo sapiens
Source: KEA3, prePPI library
Content: binding partners predicted by PrePPI

Interacting proteins (1077):
AAK1, ABI1, ABL1, ABL2, ABR, ABRA, ABTB2, ACAP2, ACTA1, ACTR2, ACTR3, ACTR6, ACVR1, ACVR1B, ACVR1C, ACVR2A, ACVRL1, ADAM10, ADRB2, ADSS2, AGAP1, AGAP2, AGAP3, AGER, AIMP1,
AKAP13, AKT1, AKT2, AKT3, AKTIP, ALS2, AMMECR1L, ANK1, ANK2, ANKAR, ANKEF1, ANKFY1, ANKIB1, ANKK1, ANKLE2, ANKMY2, ANKRA2, ANKRD12, ANKRD13C, ANKRD20A1, ANKRD22, ANKRD24, ANKRD28, ANKRD31, ANKRD37,
ANKRD39, ANKRD42, ANKRD44, ANKRD49, ANKRD50, ANKRD52, ANKRD6, ANKRD63, ANKRD66, ANKS1A, ANKS1B, ANKZF1, APP, ARAF, ARCN1, ARF6, ARFGEF1, ARFGEF2, ARFGEF3, ARHGAP1, ARHGAP29, ARHGAP4, ARHGAP6, ARHGAP9, ARHGDIA,
ARHGDIB, ARHGDIG, ARHGEF10, ARHGEF10L, ARHGEF11, ARHGEF18, ARHGEF2, ARHGEF26, ARHGEF28, ARHGEF3, ARHGEF39, ARHGEF6, ARHGEF7, ARL13B, ARL8B, ARPC5, ARPC5L, ARRB1, ARRB2, ASB1, ASB14, ASB16, ASB2, ASB3, ASB4,
ASB7, ASB8, ATAD2, ATAD2B, ATF2, ATF6, ATG5, ATG9A, ATM, ATP1B1, ATP6V0C, ATP6V1B2, ATXN1, AURKA, AURKB, AURKC, BCAR1, BCL2, BCL6, BICD1, BIN3, BMI1, BMPR1A, BMPR1B, BMPR2,
BMX, BRAF, BRAP, BRF2, BTK, BTRC, BUB1, CAB39, CABLES1, CABLES2, CAMK1, CAMK1D, CAMK1G, CAMK2A, CAMK2D, CAMK2G, CAMKK1, CAMKK2, CAMKMT, CAMTA1, CANT1, CAPZA1, CAPZA2, CAPZB, CASK,
CASKIN1, CBL, CCDC14, CCDC8, CCDC97, CCNA1, CCNA2, CCNB1, CCNC, CCND1, CCND2, CCND3, CCNE1, CCNE2, CCNF, CCNG1, CCNG2, CCNL1, CCNT1, CCNT2, CCNY, CCNYL1, CD4, CDC14A, CDC14B,
CDC25A, CDC25B, CDC25C, CDC27, CDC37, CDC42, CDC42BPA, CDC42BPB, CDC42BPG, CDC7, CDK1, CDK10, CDK11B, CDK12, CDK13, CDK14, CDK16, CDK17, CDK18, CDK2, CDK20, CDK3, CDK4, CDK5, CDK5R1,
CDK5R2, CDK6, CDK7, CDK8, CDK9, CDKL1, CDKN2A, CDKN2B, CDKN2D, CDT1, CDX1, CDX2, CDX4, CEBPB, CELF1, CELSR1, CENPC, CEP164, CERS5, CERT1, CFL1, CHD1, CHEK1, CHEK2, CHMP3,
CHP1, CHRNB2, CHUK, CILK1, CIZ1, CKS1B, CKS2, CLK1, CLK2, CLK3, CLK4, CMTM6, CNBP, CNKSR1, CNPPD1, COPA, COPB1, COPS5, COQ8A, CORO1A, COX11, COX5B, CREB1, CRK, CRKL,
CSK, CSNK1A1, CSNK1D, CSNK1E, CSNK1G1, CSNK1G2, CSNK1G3, CSNK2A1, CSNK2A2, CSNK2A3, CSNK2B, CTNNB1, CTR9, CTSF, CTSO, CUL1, CUL3, CUL4A, CUL5, CUL7, CYSLTR1, CYTH1, CYTH2, CYTH3, CYTH4,
DAPK1, DAPK3, DARS1, DBNL, DCAF1, DCLK1, DCLK2, DCLK3, DCUN1D5, DDIT3, DDR2, DDX18, DDX3X, DDX6, DENND5A, DGKZ, DLG1, DMBX1, DMPK, DNAJA1, DNAJA2, DNAJB9, DNMBP, DOCK1, DOCK2,
DOK3, DR1, DUSP1, DUSP10, DUSP16, DUSP2, DUSP22, DUSP3, DUSP4, DUSP6, DUSP7, DUSP8, DUSP9, DYRK1A, DYRK1B, DYRK2, DYRK3, DYRK4, ECT2, EDF1, EEA1, EEF1A1, EEF1D, EEF1G, EEF2,
EEF2K, EGFR, EIF2AK1, EIF2AK2, EIF2AK3, EIF2AK4, EIF4A2, EIF4E1B, EIF4E2, EIF4EBP1, ELAVL1, ELK1, ELK3, ELMO1, ENO1, EP300, EPB42, EPHA10, EPHA4, EPHA7, EPHB2, EPS8, ERBB2, ERBB3, ERBB4,
ERCC4, ERF, ERN1, ERN2, ESPN, ESR1, ETS1, ETV1, EXOC6, EZR, FA2H, FAF1, FARP1, FARP2, FBXO8, FBXW11, FBXW8, FEM1A, FEM1B, FEM1C, FER, FES, FGD2, FGD3, FGD4,
FGD5, FGD6, FGF10, FGFR1, FGFR2, FGFR3, FGFR4, FGR, FKBP1A, FKBP8, FLNA, FLYWCH2, FNBP1L, FNDC1, FOXK1, FOXM1, FPR2, FUS, FUT8, FYN, FZR1, G3BP1, G3BP2, GABPB1, GABPB2,
GADD45A, GAK, GANAB, GAPVD1, GATA3, GCH1, GDF15, GDI1, GDI2, GIT2, GLE1, GMFB, GNA13, GNB1, GNB2, GNB3, GNB4, GNB5, GORASP2, GPD1, GPD1L, GRAP, GRAP2, GRB2, GRK1,
GRK2, GRK3, GRK5, GRK6, GSK3A, GSK3B, GSPT1, GTF2A2, GTF2B, GTF2I, GYS1, H1-6, H2AZ1, H2AZ2, H3-3A, H3C1, H3C13, HACD3, HACE1, HCK, HDAC1, HDAC2, HDAC3, HDGF, HGS,
HHEX, HIPK1, HIPK2, HIPK3, HIPK4, HIVEP1, HMGB1, HMGB2, HNF4A, HNRNPA0, HNRNPA2B1, HNRNPA3, HOXA1, HOXA10, HOXA5, HOXB6, HOXB8, HOXB9, HOXC9, HSF4, HSP90AA1, HSP90AB1, HSPA4, HSPA4L, HSPA5,
HSPA8, HSPD1, HSPH1, HTATSF1, HTRA2, IBTK, ICMT, IKBKB, IL16, IL6R, ILK, INTS6L, INVS, IPO7, IPO8, IQGAP1, IQSEC1, IRAK1, IRAK3, IRAK4, IRS2, ITK, ITPKB, ITSN1, ITSN2,
JAK1, JAK2, JAK3, JDP2, JUN, JUNB, KALRN, KAT2B, KAT5, KDR, KIDINS220, KIF22, KIT, KLC1, KLHL8, KMT2C, KPNA1, KRAS, KRIT1, KRT18, KRT8, KSR1, LAMB1, LATS1, LATS2,
LCK, LCP1, LHX4, LIMK1, LIMK2, LMTK2, LRRC1, LRRK1, LRRK2, LSM14B, LYN, LYST, MACF1, MAK, MAP2K1, MAP2K2, MAP2K3, MAP2K4, MAP2K5, MAP2K6, MAP2K7, MAP3K10, MAP3K11, MAP3K12, MAP3K13,
MAP3K2, MAP3K20, MAP3K21, MAP3K3, MAP3K4, MAP3K5, MAP3K6, MAP3K7, MAP3K9, MAP4K2, MAP4K3, MAP4K4, MAP4K5, MAPK1, MAPK10, MAPK11, MAPK12, MAPK13, MAPK14, MAPK15, MAPK3, MAPK6, MAPK7, MAPK8, MAPK8IP1,
MAPK8IP3, MAPK9, MAPKAPK2, MAPKAPK3, MAPKAPK5, MAPRE1, MAPRE2, MAPRE3, MARCKSL1, MARK1, MARK2, MARK3, MARK4, MARS1, MAST2, MAST3, MAST4, MASTL, MATK, MAX, MAZ, MBP, MEF2A, MEF2C, MEF2D,
MELK, MERTK, MET, MFN2, MIB1, MIB2, MIDEAS, MIER1, MINK1, MITF, MIXL1, MKNK1, MKNK2, MLKL, MMS19, MOB1A, MOB3B, MOK, MPHOSPH8, MPP1, MSN, MTMR1, MTMR3, MTOR, MTPN,
MUC12, MYEF2, MYLK3, MYO19, NAP1L1, NAP1L4, NBR1, NCF1, NCK1, NCK2, NCOA3, NEB, NEDD4, NEDD4L, NEK1, NEK10, NEK11, NEK2, NEK3, NEK4, NEK5, NEK6, NEK7, NEK8, NEK9,
NET1, NF1, NFATC1, NFATC4, NFKB1, NFKBIA, NFKBIB, NFKBID, NFKBIZ, NFYB, NGEF, NIM1K, NKTR, NKX2-1, NLK, NME1, NOTCH1, NOTCH2, NOVA1, NR4A1, NRAS, NRBP1, NSF, NSFL1C, NTRK1,
NUAK1, NUAK2, NUCLEOLIN, NUP153, NUP85, OBSL1, OGT, ORC6, OS9, OSTF1, OXCT1, OXSR1, PAFAH1B1, PAICS, PAK1, PAK2, PAK3, PAK4, PAK5, PAK6, PALS1, PARVA, PARVB, PCNA, PDCD6IP,
PDGFRB, PDIK1L, PDK1, PDP2, PDPK1, PDPK2P, PDX1, PEX13, PFAS, PHC2, PHIP, PHKG1, PHKG2, PI4K2B, PIK3CB, PIK3R4, PIP4K2C, PIP5K1A, PITX3, PKM, PKMYT1, PKN1, PKN2, PKN3, PKNOX1,
PLA2G4A, PLA2G6, PLAUR, PLCB2, PLD1, PLEKHG1, PLEKHG2, PLEKHG3, PLEKHG4B, PLG, PLK1, PLK2, PLK3, PLK4, PLS3, PLXNA3, PML, POLDIP3, POLR1H, POLR2A, POLR2B, POMK, POTEI, POTEJ, PPA2,
PPARGC1A, PPIL2, PPM1A, PPM1G, PPP1CA, PPP1CB, PPP1R12A, PPP1R12B, PPP1R16A, PPP1R2, PPP2CA, PPP2CB, PPP3R1, PPP3R2, PPP4R3A, PRELID3B, PRKAA1, PRKAA2, PRKAB1, PRKAB2, PRKACA, PRKACB, PRKACG, PRKAR1A, PRKAR2A,
PRKCA, PRKCB, PRKCD, PRKCE, PRKCG, PRKCH, PRKCI, PRKCQ, PRKCZ, PRKD1, PRKD2, PRKD3, PRKG1, PRKG2, PRKX, PRP4K, PSD4, PSKH1, PSMA1, PSMD10, PSMD4, PTAFR, PTGDR2, PTK2, PTK2B,
PTK6, PTP4A1, PTP4A2, PTPA, PTPN11, PTPN12, PTPN14, PTPN2, PTPN21, PTPN4, PTPN7, PTPRA, PTPRE, PTPRR, PXK, RAB10, RAB11A, RAB11B, RAB14, RAB18, RAB1A, RAB1B, RAB21, RAB27A, RAB28,
RAB31, RAB35, RAB43, RAB4A, RAB4B, RAB5A, RAB5B, RAB5C, RAB6A, RAB8B, RAB9A, RABIF, RABL3, RABL6, RAC1, RAD23B, RAF1, RAI14, RALA, RALB, RANBP1, RANBP2, RAP1A, RAPGEF2, RASA1,
RASA2, RASA3, RASSF1, RB1, RBL1, RBSN, RCOR1, RECQL4, RELA, RET, RFXANK, RGL2, RGS3, RHBDF1, RHEB, RHOA, RHOB, RICTOR, RIOK1, RIOK2, RIOK3, RIPK1, RIPK2, RNASEL, RNF138,
RNF146, ROBO1, ROCK1, ROCK2, ROR1, ROR2, RPL22, RPL24, RPL36AL, RPL41, RPL9, RPS11, RPS6KA1, RPS6KA2, RPS6KA3, RPS6KA4, RPS6KA5, RPS6KA6, RPS6KB1, RPS6KB2, RPS6KC1, RRAS, RREB1, RRP1B, RTKN,
RYK, SBDS, SCN8A, SCO1, SCYL1, SCYL2, SCYL3, SDCBP, SEMA3F, SET, SF3A1, SGK1, SGK3, SGSM3, SH2B2, SH2D1A, SHC1, SHC2, SHC3, SIAH2, SIK1, SIK3, SIX1, SKIC2, SLC12A2,
SLC8B1, SLC9A1, SLK, SLX4IP, SMAD3, SMAD7, SMARCD3, SMPD3, SNAPIN, SOCS3, SOCS6, SOS1, SOS2, SP1, SPAG9, SPATA13, SPTBN1, SQSTM1, SRC, SRMS, SRPK1, SRPK2, SRPK3, SRSF1, SRSF5,
STAB2, STAT1, STAT3, STAT4, STAT5B, STK11, STK16, STK17A, STK17B, STK24, STK25, STK26, STK3, STK32A, STK32B, STK32C, STK35, STK36, STK38, STK38L, STK39, STK4, STK40, STMN3, STRADA,
SUB1, SUMO1, SUPT20H, SYK, SYNJ1, TAB1, TAB2, TADA2A, TAF5L, TANC1, TANC2, TAOK2, TAOK3, TARS1, TBCK, TCEA1, TCEA2, TCEA3, TCEAL1, TCF20, TEC, TESK2, TFCP2, TFG, TGFBR1,
TGFBR2, TIAM1, TIAM2, TIMM44, TIMM50, TLE5, TLK1, TLK2, TMED2, TMEM63B, TNFAIP1, TNK2, TNKS2, TNNI3K, TOLLIP, TOR1A, TOR1B, TP53, TP53RK, TPX2, TRAF6, TRIB1, TRIB2, TRIB3, TRIM23,
TRIM28, TRIO, TRMT1L, TSC1, TSC2, TSSK1B, TSSK6, TTBK2, TTK, TWF1, TYMS, UBC, UBQLN1, UGT2B10, UHMK1, ULK1, ULK2, ULK4, USH1G, USP11, USP14, USP47, VAV1, VAV2, VAV3,
VAX1, VCP, VEGFA, VPS26C, VRK1, VRK2, VRK3, WASL, WDR1, WEE1, WNK1, XPO1, YES1, YWHAB, YWHAE, YWHAG, YWHAH, YWHAQ, YWHAZ, YY1AP1, ZAP70, ZDHHC13, ZDHHC17, ZEB2, ZFP36L1,
ZNF142, ZNHIT1
